microRNA set: RP5-1068E13.3
Species: Homo sapiens
Database: miEAA, NPInter mature

microRNAs (1):
- hsa-miR-106a-3p
